Phenotype: stretch follicle cell
Species: Drosophila melanogaster
Database: FlyBase phenotype annotations (phenotypic class, or the anatomical structure affected)
Description: Follicle cell of the germarium that migrates posteriorly and covers the nurse cells during stage 9. There are approximately 50 of these follicle cells that flatten to form a squamous domain over the nurse cells.
Identifier: FBbt:00004908
Synonyms: NCFC; nurse cell follicle cell; nurse follicle cell; squamous follicle cell; stretch cell; stretched follicle cell
Parent terms: is a follicle cell; part of nurse cell associated follicular epithelium

Genes whose perturbation gives this phenotype (13):
- toc (toucan): toc<PR3> PMID:9362455
- otu (ovarian tumor): otu<1> PMID:8443104
- capu (cappuccino): capu<2> PMID:8681792
- Cortactin (cortactin): Cortactin<D4> PMID:14706700; Cortactin<M7> PMID:14706700
- Elp6 (Elongator complex protein 6): Elp6<2> (germline clone, oogenesis stage S5) PMID:20473032
- qua (quail): qua<8> PMID:8044841; qua<1> PMID:8044841; qua<10> PMID:8044841; 2 more
- Pxt (Peroxinectin-like): Pxt<EY03052> PMID:18216169; Pxt<f01000> PMID:18216169
- fng (fringe): fng<13> (cell non-autonomous, somatic clone) PMID:12399305
- shu (shutdown): shu<2> PMID:8443104; shu<1> PMID:8443104
- hop (hopscotch): hop<2> (somatic clone) PMID:11804783; hop<2> (somatic clone) PMID:12586061
- Stat92E (Signal-transducer and activator of transcription protein at 92E): Stat92E<06346> (somatic clone) PMID:11804783
- qui (quit): qui<2> PMID:8443104; qui<1> PMID:8443104
- N (Notch): N<l1N-ts1> PMID:11252183; N<l1N-ts1> (heat sensitive) PMID:16223477
